Pathway: thromboxane biosynthetic pathway
Species: Homo sapiens
Database: Rat Genome Database Pathway Ontology annotations
Description: Those metabolic reactions involved in the synthesis of thromboxane - eicosanoid prostanoids essential for the homeostasis of the cardiovascular system.
Identifier: PW:0001533
Parent terms: is a thromboxane metabolic pathway; is a prostanoid biosynthetic pathway
Evidence codes: TAS traceable author statement

Genes annotated directly (1):
- TBXAS1 (thromboxane A synthase 1): TAS PMID:22679221
